PD228856
Homo sapiens, Probes & Drugs

Targets (4):
- GAA (alpha glucosidase): biochemical pActivity 5.05
- MAPT (microtubule associated protein tau): biochemical pActivity 4.6
- SMN1 (survival of motor neuron 1, telomeric): biochemical pActivity 5.35
- TGR: biochemical pActivity 5.05
